# Aen

Organism: Mus musculus
Source: miEAA, NPInter mature

microRNAs (6):
- mmu-miR-1188-5p
- mmu-miR-1900
- mmu-miR-1943-5p
- mmu-miR-1956
- mmu-miR-1982-3p
- mmu-miR-335-3p
